Organism: Homo sapiens
Source: Harmonizome dataset HPO Gene-Disease Associations
Set type: phenotype
Association: gene-phenotype associations by mapping disease genes to disease phenotypes
Measurement: association by data aggregation

Genes (19):
- CFAP53 (cilia and flagella associated protein 53)
- CFC1 (cryptic, EGF-CFC family member 1)
- FKTN (fukutin)
- GATA4 (GATA binding protein 4)
- GATA6 (GATA binding protein 6)
- GDF1 (growth differentiation factor 1)
- GPC3 (glypican 3)
- HOXD13 (homeobox D13)
- MED13L (mediator complex subunit 13L)
- MEGF8 (multiple EGF like domains 8)
- NKX2-5 (NK2 homeobox 5)
- NKX2-6 (NK2 homeobox 6)
- NODAL (nodal growth differentiation factor)
- PHGDH (phosphoglycerate dehydrogenase)
- PIGL (phosphatidylinositol glycan anchor biosynthesis class L)
- RAB23 (RAB23, member RAS oncogene family)
- TBX1 (T-box transcription factor 1)
- VANGL1 (VANGL planar cell polarity protein 1)
- WT1 (WT1 transcription factor)

Set: transposition of the great arteries
A complex congenital heart defect in which the aorta arises from the morphologic right ventricle and the pulmonary artery arises from the morphologic left ventricle. (Human Phenotype Ontology, HP_0001669)
Link: http://compbio.charite.de/hpoweb/showterm?id=HP:0001669
